MESP1 (mesoderm posterior bHLH transcription factor 1)
Homo sapiens, ChEA3 tissue library, innate immunity

Content: genes co-expressed with the factor in samples of this tissue

Co-expressed genes (300):
DEFB135, RP11-60E8.3, HMGB1P9, AC002519.6, RP11-98D18.7, ACTG1P22, CTD-2036J7.1, H1-9P, RP11-645C24.6, EVX2, RP11-147L13.7, RPL7AP2, ZNF807P, RPEP4, USP17L7, AC098831.4, SUSD5, RP3-370M22.8, CTD-3233P19.8, RP11-793H4.1, AC005776.1, MT1P3, KLHL31, USP17L23, AC074338.4,
RP11-67P15.1, RP11-1212A22.7, RPEL1, RPS4XP9, RP11-763B22.7, SHISA8, OACYLP, RP11-342M3.2, SGCA, PCDHGA7, RP11-190C22.1, PFN1P3, AC002075.4, RP11-193H5.8, EIF3LP2, IFNWP2, RP11-111F5.2, AC108938.5, RPL23AP3, JMJD7-PLA2G4B, RP11-420K14.6, BRI3BPP1, TACR1, BMS1P16, RP11-391L3.5,
HSFY1, IGHV3-53, ZNF813, RPL12P29, RP3-399J4.4, ABCB11, RP11-295B17.6, AKR1B10P2, SLC4A9, RP11-539G18.1, PLGLB2, TNPO1P1, SLC35C1, TRIM60P18, ZNF75D, CTD-3145H4.1, P2RX5, SDR16C6P, ITPRID1, TEKT3, DAAM2, NPM1P34, RP11-692N5.2, POU5F2, FBXL4,
SELE, RP11-311P8.2, ZNF587P1, TMSB10P1, UGT1A7, INSC, KATNB1, RPL21P39, UGT2B7, SPAAR, YBX1P10, CCDC73, DHFR2, SMARCAL1, PDK2, ERMARD, ZNF454, SLC41A3, SLC25A26, ULK4P2, RPL7AP30, FAM163A, USP17L2, IGHV1-24, RP11-318G8.2,
RPL9P7, RP11-219A15.1, HMCN2, NTN5, TSSK3, RPL21P33, DUX4L37, CCDC141, ZFP37, RP11-367G18.2, RPL23AP2, RPL5P3, FGF22, GPR18, USP26, PNLIPP1, RP11-687F6.4, AC009487.6, TOE1, ELMOD3, C1orf210, RPS11P5, FRMPD3, PLGLB1, B3GLCT,
RP4-635E18.9, GRM7, FTLP6, CTSE, LYPD6B, SCML4, EEF1A1P3, CD79B, TSSK2, ASMT, AKAP19, RPL7P44, FBXO40, IGHG1, AP1G2, EFHC2, TTC27, CCDC192, DHRS12, PRMT8, RP11-889L3.1, RP3-393P12.1, SLC1A1, DUX4L50, AC006386.1,
AC012005.1, ST6GAL1, RP11-177B4.1, BARX2, WDSUB1, SSPN, LMNTD1, RPL21P122, RP11-1305N21.3, AC013474.4, RPL21P7, BRAT1, RPL10P3, IMPG2, RP13-93L13.2, RP11-680E19.1, RHOXF2, CASQ2, MIA2, RP11-351I24.3, CCDC81, TMEM154, RP11-927P21.7, TRBJ2-7, KIAA1755,
SLC22A9, TMPRSS11BNL, PFN1P2, CROCCP2, PDCD2, TMCO4, PROCA1, CLDN10, DENND6A, FTLP10, SULT1E1, KLK7, AGBL1, PFN1P8, BP-21201H5.1, CELA3B, SSX5, SACK1C, RC3H2, DCAF5, PALS2, TMEM239, RP11-927P21.5, C3orf86P, TMEM210,
NIF3L1, BEND7, DYNC1I1, NR2C1, WSCD2, AC107081.1, PHB1P20, RP11-134E15.2, SPATA3, EDRF1, ABHD12B, SIPA1L3, WNK4, TLR9, PLEKHN1, SOWAHD, RFT1, RAD9B, CFAP299, TNFRSF13C, LINC00674, RP11-34P1.1, ZNF468, VWA7, CPB1,
SHC1P2, CRTC3, ZNF662, RP11-848G14.2, RP11-56B16.2, AC009967.3, CLLU1, IGHD, DPH6, LTV1, NPAP1P3, AC063976.7, HTR3B, LBH, GLT8D2, NUAK2, CDC37L1, C6orf136, COL20A1, PROSER1, CHMP4C, AP4B1, CLCN6, CDRT4, PIAS4,
DGCR2, CDH26, NPC1L1, PVRIG, PDILT, TAS2R4, RPL18AP15, RP11-1023L17.1, NIP7, RP11-402P6.15, TLE2, ADH6, ZNF415, NIPSNAP3B, WDR5, AC019109.1, AL513412.1, RP11-849H4.2, SLA, TUBB6, SLC30A10, CEP57L1, BHMT2, RP11-1277A3.2, VPS39,
RP11-1109M24.14, AC004980.9, BTN2A2, ZNF433, PTPRB, COL9A3, LURAP1, IGHVII-23-1, L1TD1, ORAI2, PAEP, RP11-44M6.3, IGKV3OR2-268, RP13-104F24.1, TLCD4, ATP6V1G1P7, SUN3, APOBEC3H, CCT6A2P, PARGP1, RP5-1000K24.2, WDR97, ST8SIA6, IGKV3-20, DCHS2
